# MRPS11

Organism: Homo sapiens
Source: Harmonizome dataset Pathway Commons Protein-Protein Interactions
Set type: interacting protein
Association: protein-protein associations from low-throughput or high-throughput protein-protein interaction data
Measurement: association by data aggregation

mitochondrial ribosomal protein S11. Mammalian mitochondrial ribosomal proteins are encoded by nuclear genes and help in protein synthesis within the mitochondrion. Mitochondrial ribosomes (mitoribosomes) consist of a small 28S subunit and a large 39S subunit. They have an estimated 75% protein to rRNA composition compared to prokaryotic ribosomes, where this ratio is reversed. Another difference between mammalian mitoribosomes and prokaryotic ribosomes is that the latter contain a 5S rRNA. Among different species, the proteins comprising the mitoribosome differ greatly in sequence, and sometimes in biochemical properties, which prevents easy recognition by sequence homology. This gene encodes a 28S subunit protein that contains a high level of sequence similarity with ribosomal protein S11P family members. A pseudogene corresponding to this gene is found on chromosome 20. Sequence analysis identified two transcript variants that encode different protein isoforms. [provided by RefSeq, Jul 2008] (NCBI Entrez Gene Database, 64963)

Genes (833):
TTLL12, CSTF3, HSPH1, KEAP1, RPS20, SNRPE, PHGDH, MRPS16, GPN3, DOCK7, SET, EIF3C, PRKDC, MRPL2, CAVIN1, ERLIN2, MRPL21, DNAJA1, NPM1, SARS2, AMPD1, RPS24, IQSEC1, ENO2, TRMT10C,
RPL3, HSD17B4, PKP3, MRPL54, USP10, MRPS27, NDUFS2, TRIM28, MEPCE, CTPS1, HSPA4L, MAP1A, MAT2A, NME1, TRMT112, TCOF1, ATP5PD, HADHA, AHNAK, FXR1, DIS3, SEC61A1, KHSRP, GPHN, AUH,
CPSF7, ATG7, TRIM21, RPS14, RBM15B, DDX47, NSMAF, CSDE1, MAP1S, GAPDH, COPS5, SND1, CHEK1, RPL11, ACOT9, CHTOP, CKAP4, RPS3A, NFKB1, TXN, POLR2G, THRAP3, MTREX, HNRNPU, SF3A2,
RPS6, PRDX6, PDCD6, RPUSD3, MTHFD1, MSH2, SRSF11, SRPX, MARS1, THNSL1, SHMT2, CTTN, TRMT6, MRPS15, DDX3X, PEX5, PPP1R10, TUBB4B, MRPL40, COQ8A, RPL19, MAP4, EIF3A, RBMX, SRSF6,
CAD, RPS18, SNRPD3, MRPL12, SNRNP200, RNPS1, PUSL1, TRA2A, PTCD3, PIN1, LAD1, COL17A1, RPS2, PRPF19, MRPL50, ATP5F1B, RBFA, DDX20, HSP90AB1, AGO3, GMPS, SUCLG2, NONO, LRPPRC, HNRNPF,
EIF3K, TECR, EIF3D, KCTD12, IGF2BP2, SOX15, EPRS1, FARSB, SLC25A1, RPL24, SF3A3, DYNC1H1, PLS3, RPL32, HCFC1, API5, FUBP3, TWNK, SLC25A18, RPL38, RPS29, VARS2, SLC25A3, RPUSD4, DDX24,
KRT27, HNRNPM, CLINT1, SAFB, NSUN4, PMPCA, HTATSF1, RPL7A, ILF3, STRAP, TCP1, MRPL58, RASSF5, MRPL3, RPS23, ZNF282, KPNA2, SRSF5, TIMM50, MRPL19, TRUB2, MTHFD1L, SEC23A, MRPL51, LETM1,
SRRM2, MCCC2, PUF60, IRS4, USP39, MRPS22, MRPL49, RPS7, TFB1M, CRYBG1, HNRNPA0, CLTC, MAP1LC3A, KYAT3, MRPS18B, ALDH3A2, FARS2, PRORP, AGK, CEP57, GVINP1, TRIM41, PRPF4, HSPA1L, KRT10,
RSL1D1, PDK3, SEPTIN2, STK4, MIF, DARS2, PNO1, AASDHPPT, HSPA8, MRPL15, UQCRFS1, KRT71, HNRNPA1, HNRNPUL2, GRPEL1, RBBP6, RPLP2, PHB1, C18orf32, SSBP1, YLPM1, HSPD1, DDX18, FASN, EIF3H,
PABPC1, NME4, PLOD3, NIPSNAP2, POLR1C, ACTB, DDX28, MRPL20, ZNF326, SUB1, XRCC5, ALDH18A1, POFUT2, RASSF1, RRP12, H1-5, SPTAN1, MRPL32, RPS13, CELF1, OAT, ELAVL1, HNRNPL, TARDBP, NDUFA13,
MRPL17, EHHADH, ATG4B, HADHB, DDX6, AIFM1, SRP9, FLNC, NRDC, RPS17, NEK1, SFPQ, FYCO1, SRSF3, FLAD1, LRRC59, MRPS26, IGF2BP1, MRPS34, QARS, NGRN, EIF3I, RTCB, LRRC1, RPP38,
ZNF638, U2AF2, PDCD6IP, CSNK2A1, DNAJC9, ILF2, ALDH2, KRT5, SRPK1, HNRNPR, BUD31, CPSF6, MMUT, KRT9, MRPL27, HK1, RPL27A, HDLBP, DGAT2L7P, EIF4G1, HACD3, RPS11, RARS1, FGFBP1, UBA5,
IQGAP2, YME1L1, ETFA, ATP5MG, EWSR1, PPP2R2C, SYNCRIP, G3BP2, MRRF, POLDIP3, YARS2, DAP3, TBC1D4, PPP1CC, S100A9, SAMM50, PRPF39, NOP14, SLC25A12, DDX54, IFI16, RPS27, EIF4H, RPS25, HSP90AA1,
RPL31, SLC25A6, LSM7, METTL17, MRPS10, TK1, AFG3L2, SF3B2, SF3B3, AKAP11, SLC25A4, SAMHD1, RPL14, MRPL44, MRPS18A, DHX9, EIF3M, HNRNPCL1, SUCLG1, DHX8, FMR1, EIF3L, RBM19, MRPL11, ATP1A1,
CCT8, POLD3, RCBTB1, ACAD9, MOGS, GFM2, ZCCHC8, SPTBN1, CSTB, FUBP1, LDHA, ATP5F1C, SLIRP, ALYREF, HSPA5, SLC25A13, KHDRBS1, SRP14, UBE2O, MSH6, CKB, SRSF2, PPP2R2D, PRDX1, BAG4,
RPL35, HSPA7, SNRPB2, ECI1, HSP90AB2P, MRPS2, SF3A1, H2BC21, ACTA2, CAPRIN1, SRSF1, MRPS17, FOXK2, BUB3, TIAL1, MTAP, TUBB, PCMT1, MRPL43, DNAJA3, MOV10, LARS1, S100A10, PNPT1, PARP1,
RPL23, PYCR2, MRPL18, MCM3, POLR2E, PCCB, PUS1, CLPX, ATG4A, RPL18, PRDX4, DBT, MRPL1, GART, PHB2, HOXC9, RPS12, DAZAP1, SLC5A3, RPLP1, RPS28, PDXK, TMLHE, VDAC3, MRPL37,
FOXK1, GRB2, PSMB5, MRPS6, SEPTIN9, GADD45GIP1, C19orf53, MRPL4, POLR2I, RPL17, NCOA5, TUBA3C, CFL1, TUBB1, ALB, MRPS23, AIMP1, ERAL1, STOML2, RPL6, RPS3, KRT14, UBC, EIF5A, SSR4,
RANBP2, EMG1, RRP1, MAP1B, PRPF31, SRSF10, UBE2L3, NUP93, ERH, DSP, FBL, DLD, RPS16, SNRPC, RTRAF, SRSF9, STRBP, POLDIP2, GRSF1, TUBB2A, TP53, MTIF2, CUL3, TFAM, TUFM,
RPL26, PABPN1, PPIL4, OXA1L, HARS2, GLDC, MRPL24, MICU1, GMDS, GEMIN5, HSPA6, GFM1, H1-2, HNRNPH1, POLRMT, MTPAP, RCC2, SUPT5H, DDX1, RBM3, SF3B1, RPS15A, HSPB1, HNF4A, PLOD1,
H1-10, SDHA, MRPS35, GABARAPL2, G3BP1, TUBA4A, EIF5A2, PTBP1, UBA52, XRCC6, CEP76, SLX4, ECH1, RPL36A, SRRT, ISCA1, SNRPD1, DDX21, EXOSC2, MRPL16, EEF2, PRRC2C, PSME3IP1, KRT75, VIM,
RPS9, PGAM5, SREK1, DDX5, GPATCH4, AHCY, CNN3, PARS2, MYCBP2, MMAB, XRN2, IQGAP1, COPB1, CTNND1, H1-4, EIF3F, ALKBH2, RARS2, MRPS31, PRPF6, ATP5F1A, HSD17B10, AGO1, TRIM25, TRIM29,
FTO, RPL5, HSPA1B, RBM14, F8, CPT1A, SRSF4, THOC6, TIA1, RUVBL1, PRKCI, SMARCC2, NDUFA9, GLUD1, LSM6, MED1, RECQL, PEF1, RPS10, GNPAT, MRPS14, HNRNPA3, LONP1, PRDX3, NUDT21,
FASTKD1, EXOSC4, MRPS24, DHX16, EIF3B, NUSAP1, SEC24B, MCM5, EIF4B, TNRC6B, PMPCB, HNRNPD, NDUFV1, RPL21, EPB41L3, SF3B5, CCT7, RNF138, GTF2I, RNH1, RPL8, CKAP5, MRPS25, MRPL22, SERBP1,
CPSF2, POLR2C, SRSF7, PSPC1, RPS4X, DDX17, CDC42, RBM22, RPS8, AARS2, CLTCL1, MRPL13, NSUN2, MYO1B, SDE2, SNRPG, MATR3, IQCB1, ACTBL2, CCT2, PLEC, LTV1, FLG2, MRPS28, HNRNPAB,
MRPS9, CCT5, YAE1, HNRNPDL, HOXB9, DDX50, LRRC47, DEPDC7, C11orf58, BEND5, DMWD, TRAP1, ME2, DHX30, ATAD3A, UBR5, CCT6A, UQCRC2, CIZ1, SART1, RBM27, MRPL46, ABCB7, MRPL10, APOBEC3B,
TAF15, AGO2, DNAJC10, HSPA9, SCRIB, ACLY, DLAT, HNRNPK, PKM, MRPL14, TARS2, GABARAP, CCDC88C, ALDH1B1, NDUFS3, MTRES1, SGPL1, SFXN1, LGALS3BP, TMEM160, DHX15, GYS1, CSTF2, PRKAR2A, STK3,
CWC15, MALSU1, PDCD2L, ACADVL, U2SURP, HNRNPC, PPA1, MRPS18C, MGME1, SQSTM1, TFG, MTDH, AIMP2, KRT13, ALDH1L2, TOP1, GSTP1, SRPK2, MRPS7, VDAC1, BUD23, PPIA, SNRPD2, PTCD1, TRMT61A,
FUS, RANGAP1, MRM1, GTPBP10, MDH2, POLR2B, IARS1, RAD54L2, PURA, ANKRD17, ANXA2, DNAJC7, MRPL55, NDUFS1, PPP1CA, COX4I1, LARP4, FASTKD2, SLX1B, SRPRB, RRBP1, ATG3, KRT1, EEF1A2, MRPL39,
NAA38, RPL4, COXFA4, MRPL28, KRT24, RPL22, CSNK2A2, MRPL9, POLR2A, MRPS30, NOP53, PCBP2, RBMXL2, TSLIG3B, RUVBL2, CPT2, CHCHD1, TOX4, CSNK2B, NDUFS8, RPLP0, PPM1G, EFTUD2, AP2M1, EEF1E1,
PRDX5, TPR, PARK7, MRPS21, RPS26, MRPS5, RFC2, YTHDF3, UQCRC1, SLC25A5, EEF1G, MRPL47, NAP1L1, MRM3, EIF3G, NUP214, POLR2H, ATP5PB, NDUFAF3, HSPA4, HNRNPUL1, AHCYL2, KPNB1, SLC25A11, LDHB,
SAFB2, PRDX2, TEFM, NOA1, AASS, PCNA, PCBP1, RBM12B, MCAT, HNRNPA2B1, TFB2M, COLGALT1, KRT2, DDX46, ZC3H15, MCU, MRPL48, SLC25A10, RPL13, MTG1, HDHD5, IMMT, RCC1L, HNRNPH3, ATAD3B,
C1QBP, KLHL12, CCT4, NUCLEOLIN, EXOSC5, NUP188, MAP7D1, HNRNPH2, GFAP, GRWD1, RBM15, CYP2C8, LARP7, RPL18A, RBM39, EIF3E, MRPL41, POLD1, NIPSNAP1, PRPF38B, TIMM21, LSM3, SUCLA2, DARS1, LSM2,
DENND3, KARS1, RPL23A, PDIA6, SUPV3L1, SNRPA1, TUBA1C, EEF1A1

Link: http://www.ncbi.nlm.nih.gov/gene/64963
